# Severe Klebsiella infection

Organism: Homo sapiens
Source: Human Phenotype Ontology gene annotations

Increased susceptibility to Klebsiella infections as manifested by a severe or invasive infection with Klebsiella.

Genes with this phenotype in their diseases (1):
- AK2 (adenylate kinase 2): reticular dysgenesis (OMIM:267500, 1/1)

Identifier: HP:5210041
Synonyms: Disseminated Klebsiella infection; Invasive Klebsiella infection; Severe infection with Klebsiella species; Severe infection with Klebsiella spp
Parent terms: is a Unusual Klebsiella infection
